KLF11 (Homo sapiens): relations recorded in curated interaction databases

KLF11 interacts with AK8 (IntAct) [PMID 32814053]; AKAP9 (IntAct) [PMID 32814053]; AMBN (IntAct) [PMID 32814053]; ANKRD13D (IntAct) [PMID 32814053]; ANXA4 (IntAct) [PMID 32814053]; ANXA8 (IntAct) [PMID 32814053]; APH1A (BioGRID) [PMID 21988832]; APP (IntAct) [PMID 32814053]; APPBP2 (IntAct/BioGRID) [PMID 25416956]; AQP8 (IntAct) [PMID 32814053]; ARHGAP29 (IntAct) [PMID 32814053]; ARL2BP (IntAct) [PMID 32814053]; ASB13 (IntAct) [PMID 32814053]; ASB3 (IntAct) [PMID 32814053]; ASB9 (IntAct) [PMID 32814053]; ASIC4 (IntAct) [PMID 32814053]; ATP5IF1 (IntAct) [PMID 32814053]; ATP6V1B1 (IntAct) [PMID 32814053]; ATXN1 (IntAct/BioGRID/HPRD) [PMID 16713569]; BAHD1 (IntAct) [PMID 32814053]; BCAS2 (IntAct) [PMID 32814053]; BCAT1 (IntAct) [PMID 32814053]; BCHE (IntAct) [PMID 32814053]; BECN1 (IntAct) [PMID 32814053]; BMF (IntAct) [PMID 32814053].
KLF11 interacts with BOLA2 (IntAct/BioGRID) [PMID 31980649]; BOLA2B (IntAct/BioGRID) [PMID 31980649]; BORCS5 (IntAct) [PMID 32814053]; BRAT1 (IntAct) [PMID 32814053]; BRK1 (IntAct) [PMID 32814053]; C11orf54 (IntAct) [PMID 32814053]; CABCOCO1 (IntAct) [PMID 32814053]; CBX1 (BioGRID) [PMID 22318730]; CBX3 (BioGRID) [PMID 22318730]; CBX5 (BioGRID) [PMID 22318730]; CBX6 (IntAct) [PMID 32814053]; CCDC196 (IntAct) [PMID 32814053]; CD209 (IntAct) [PMID 32814053]; CD248 (IntAct) [PMID 32814053]; CDC23 (IntAct) [PMID 32814053]; CENPV (IntAct) [PMID 32814053]; CEP55 (IntAct) [PMID 32814053]; CEP70 (IntAct) [PMID 32814053]; CHMP7 (IntAct) [PMID 32814053]; CLU (IntAct/BioGRID) [PMID 21988832]; CNST (IntAct) [PMID 32814053]; COG3 (IntAct) [PMID 32814053]; COG8 (IntAct) [PMID 32814053]; COX4I1 (IntAct) [PMID 32814053]; COX7A1 (IntAct) [PMID 32814053].
KLF11 interacts with CRACR2A (IntAct) [PMID 32814053]; CRBN (IntAct) [PMID 32814053]; CRLF3 (IntAct) [PMID 32814053]; CRYBA2 (IntAct) [PMID 32814053]; CYFIP1 (IntAct) [PMID 32814053]; CYRIB (IntAct) [PMID 32814053]; DBNL (IntAct) [PMID 32814053]; DCTN3 (IntAct) [PMID 32814053]; DDI1 (IntAct) [PMID 32814053]; DELE1 (IntAct) [PMID 32814053]; DKK3 (IntAct) [PMID 32814053]; DPP9 (IntAct) [PMID 32814053]; DPYS (IntAct) [PMID 32814053]; DPYSL5 (IntAct) [PMID 32814053]; DSN1 (IntAct) [PMID 32814053]; E2F8 (IntAct) [PMID 32814053]; E4F1 (IntAct) [PMID 32814053]; EFHC1 (IntAct) [PMID 32814053]; EIF3F (IntAct) [PMID 32814053]; EIF3K (IntAct) [PMID 32814053]; EIF3L (IntAct) [PMID 32814053]; ELAVL1 (BioGRID) [PMID 19322201]; EP300 (BioGRID) [PMID 22318730]; ERGIC1 (IntAct) [PMID 32814053]; ESRP1 (IntAct) [PMID 32814053].
KLF11 interacts with FAM117B (IntAct) [PMID 32814053]; FAM135B (IntAct) [PMID 32814053]; FAM168B (IntAct) [PMID 32814053]; FANCG (IntAct) [PMID 32814053]; FAR1 (IntAct) [PMID 32814053]; FGF21 (IntAct) [PMID 32814053]; FHL5 (IntAct) [PMID 32814053]; FYCO1 (IntAct) [PMID 32814053]; FYN (IntAct) [PMID 32814053]; GABPB1 (IntAct) [PMID 32814053]; GALNT10 (IntAct) [PMID 32814053]; GATA1 (IntAct) [PMID 32814053]; GINS3 (IntAct) [PMID 32814053]; GKN1 (IntAct) [PMID 32814053]; GMPPA (IntAct) [PMID 32814053]; GPM6A (IntAct) [PMID 32814053]; GPN2 (IntAct) [PMID 32814053]; H2AC6 (IntAct) [PMID 32814053]; H3-5 (IntAct) [PMID 32814053]; HAUS1 (IntAct) [PMID 32814053]; HAUS3 (IntAct) [PMID 32814053]; HAUS7 (IntAct) [PMID 32814053]; HDAC1 (BioGRID/HPRD) [PMID 11438660]; HNF1A (BIND) [PMID 14988562]; HTT (IntAct) [PMID 17500595, 32814053].
KLF11 interacts with ICA1L (IntAct) [PMID 32814053]; IFI35 (IntAct) [PMID 32814053]; IFT20 (IntAct) [PMID 32814053]; IGFBP1 (IntAct) [PMID 32814053]; IGFBP4 (IntAct) [PMID 32814053]; IL16 (IntAct) [PMID 32814053]; INCA1 (IntAct) [PMID 32814053]; IQGAP3 (IntAct) [PMID 32814053]; IQUB (IntAct) [PMID 32814053]; ITGB3BP (IntAct) [PMID 32814053]; KAZALD1 (IntAct) [PMID 32814053]; KIAA0408 (IntAct) [PMID 32814053]; KIAA0825 (IntAct) [PMID 32814053]; KIFC3 (IntAct) [PMID 32814053]; KLC3 (IntAct) [PMID 32814053]; KLF15 (IntAct) [PMID 32814053]; KLF3 (IntAct) [PMID 32814053]; KLF5 (IntAct) [PMID 32814053]; KLHL20 (IntAct) [PMID 32814053]; KLHL3 (IntAct) [PMID 32814053]; KLHL32 (IntAct) [PMID 32814053]; KRT222 (IntAct) [PMID 32814053]; KRT33B (IntAct) [PMID 32814053]; LAPTM4A (IntAct) [PMID 32814053]; LARP4B (IntAct) [PMID 32814053].
KLF11 interacts with LGALS9C (IntAct) [PMID 32814053]; LOXL4 (IntAct) [PMID 32814053]; LRRC61 (IntAct) [PMID 32814053]; LURAP1 (IntAct) [PMID 32814053]; LZTS2 (IntAct) [PMID 32814053]; MALT1 (IntAct) [PMID 32814053]; MAOB (IntAct) [PMID 32814053]; MAPK1 (BioGRID/HPRD) [PMID 12006497, 15300592]; MAPK3 (IntAct/BioGRID) [PMID 31980649]; MED21 (IntAct) [PMID 32814053]; MESD (IntAct) [PMID 32814053]; METTL27 (IntAct) [PMID 32814053]; MIS18A (IntAct) [PMID 32814053]; MKNK2 (IntAct) [PMID 32814053]; MRFAP1 (IntAct) [PMID 32814053]; MRFAP1L1 (IntAct) [PMID 32814053]; MT2A (IntAct) [PMID 32814053]; MYLIP (IntAct) [PMID 32814053]; NELFCD (IntAct) [PMID 32814053]; NEUROD1 (IntAct) [PMID 32814053]; NFYC (IntAct/BioGRID) [PMID 32296183]; NSMCE4A (IntAct) [PMID 32814053]; NUP54 (IntAct) [PMID 32814053]; ODAD3 (IntAct) [PMID 32814053]; OIP5 (IntAct) [PMID 32814053].
KLF11 interacts with OSBPL6 (IntAct) [PMID 32814053]; OTUB1 (IntAct) [PMID 32814053]; OTUD7B (IntAct) [PMID 32814053]; OTULINL (IntAct) [PMID 32814053]; P4HB (IntAct/BioGRID) [PMID 31980649]; PADI3 (IntAct) [PMID 32814053]; PAIP2 (IntAct) [PMID 32814053]; PCDHGC3 (IntAct) [PMID 32814053]; PCMT1 (IntAct) [PMID 32814053]; PER1 (IntAct) [PMID 32814053]; PFDN5 (IntAct) [PMID 32814053]; PHC2 (IntAct) [PMID 32814053]; PHF23 (IntAct) [PMID 32814053]; PIGP (IntAct) [PMID 32814053]; PKNOX1 (IntAct) [PMID 32814053]; PLB1 (IntAct) [PMID 32814053]; PLEKHG4 (IntAct) [PMID 32814053]; PMF1 (IntAct) [PMID 32814053]; PNKD (IntAct) [PMID 32814053]; PPP1R21 (IntAct) [PMID 32814053]; PPP2R1B (IntAct) [PMID 32814053]; PRUNE2 (IntAct) [PMID 32814053]; PSMC2 (IntAct) [PMID 32814053]; RAB3IP (IntAct) [PMID 32814053]; RAP1GAP (IntAct) [PMID 32814053].
KLF11 interacts with RCN1 (IntAct) [PMID 32814053]; REX1BD (IntAct) [PMID 32814053]; RGR (IntAct) [PMID 32814053]; RGS17 (IntAct) [PMID 32814053]; RNF31 (IntAct) [PMID 32814053]; RPS6KA2 (IntAct) [PMID 32814053]; RPS6KA3 (IntAct) [PMID 32814053]; RPS6KA4 (IntAct) [PMID 32814053]; SCAPER (IntAct) [PMID 32814053]; SIN3A (BioGRID/HPRD) [PMID 11438660, 12006497, 15300592, 22318730]; SMARCD1 (IntAct) [PMID 32814053]; SNF8 (IntAct) [PMID 32814053]; SPAG16 (IntAct) [PMID 32814053]; SPATA12 (IntAct) [PMID 32814053]; STAT4 (IntAct) [PMID 32814053]; STK36 (IntAct) [PMID 32814053]; STX11 (IntAct) [PMID 32814053]; STX19 (IntAct) [PMID 32814053]; STXBP1 (IntAct) [PMID 32814053]; SYCE3 (IntAct) [PMID 32814053]; TADA3 (IntAct) [PMID 32814053]; TBL1X (IntAct) [PMID 32814053]; TBL1XR1 (IntAct) [PMID 32814053]; TBRG1 (IntAct) [PMID 32814053]; TCAP (IntAct) [PMID 32814053].
KLF11 interacts with TCP11L2 (IntAct) [PMID 32814053]; TEN1 (IntAct) [PMID 32814053]; TEX12 (IntAct) [PMID 32814053]; THAP3 (IntAct) [PMID 32814053]; TIMM13 (IntAct/BioGRID) [PMID 21988832]; TMEM174 (IntAct) [PMID 32814053]; TMTC1 (IntAct) [PMID 32814053]; TP53BP1 (IntAct) [PMID 32814053]; TRIM69 (IntAct) [PMID 32814053]; TSACC (IntAct) [PMID 32814053]; TSC1 (IntAct) [PMID 32814053]; TSNAX (IntAct) [PMID 32814053]; TSPAN2 (IntAct) [PMID 32814053]; TTC23L (IntAct) [PMID 32814053]; TTC33 (IntAct) [PMID 32814053]; TXNDC9 (IntAct/BioGRID) [PMID 25416956]; UBE2A (IntAct) [PMID 32814053]; UBQLN3 (IntAct) [PMID 32814053]; UBQLNL (IntAct) [PMID 32814053]; UGP2 (IntAct) [PMID 32814053]; UTP6 (IntAct) [PMID 32814053]; VDAC2 (IntAct) [PMID 32814053]; VIM (IntAct) [PMID 32814053]; VPS11 (IntAct) [PMID 32814053]; VPS37A (IntAct) [PMID 32814053].
KLF11 interacts with VSX2 (IntAct) [PMID 32814053]; WDR83 (IntAct) [PMID 32814053]; YRDC (IntAct) [PMID 32814053]; YWHAZ (BioGRID) [PMID 21988832]; ZBTB14 (IntAct) [PMID 32814053]; ZBTB8OS (IntAct) [PMID 32814053]; ZHX3 (IntAct) [PMID 32814053]; ZNF333 (IntAct) [PMID 32814053]; ZNF346 (IntAct) [PMID 32814053]; ZNF488 (IntAct) [PMID 32814053]; ZSCAN1 (IntAct) [PMID 32814053]; ZWINT (IntAct) [PMID 32814053]; ZXDC (IntAct) [PMID 32814053].